# Cardiovascular Progenitor cell:Heart

Organism: Homo sapiens
Source: Enrichr library CellMarker Augmented 2021
Set type: marker genes of a cell type
Resource: http://biocc.hrbmu.edu.cn/CellMarker/

Genes (100):
ACTN2, ADAMTS1, ADAMTS9, ADGRL2, AFAP1L1, ARHGEF15, ART5, ASXL3, BCL6B, CACHD1, CACNA2D1, CCDC178, CCDC3, CCM2L, CDH5, CECR2, CGNL1, COL25A1, COL2A1, COL4A1, COL4A2, CRTAC1, DLL4, ECSCR, EDNRA,
EGFLAM, EMILIN3, ENPEP, EPHA7, FGD5, FLT1, FLT4, FOXF1, GATA4, GJA1, GJA4, GJA5, GLI2, GPC3, HAND1, HAND2, HEY1, HEY2, HEYL, HMX1, HOXD10, HOXD13, HOXD9, IRS4, ISL1,
KCNJ8, KDR, KIF26A, LAMC3, LIN28B, LINGO1, LRCH2, MARK1, MCAM, MYO3A, MYOCD, NES, NID1, NID2, NKX2-4, NKX2-5, NPR1, PABPC4L, PCDH17, PDLIM3, PKDCC, PREX2, PRKG1, PTH1R, PTPRD,
QRFPR, RAMP2, RASIP1, RBPMS2, RGS5, RUNX1T1, RXRG, RYR2, SCN5A, SERTM1, SFRP1, SHC2, SLC27A6, SLCO2A1, SLIT2, SMO, SMTNL2, SOX17, SOX18, SPSB4, ST6GALNAC3, TBX20, TCF15, TRABD2B, ZNF423
